NFKB UP BCR PAPER
Homo sapiens, SignatureDB (Staudt laboratory)

Genes (67):
- ABTB2
- ADAM8
- B3GNT7
- BATF
- BATF3
- BCL2A1
- BCL2L1
- BIRC3
- DEPP1
- TMEM266
- C6orf58
- CD40
- CD80
- CTU1
- DUSP2
- DUXAP10
- EBI3
- ECE1
- ELF3
- RIPOR2
- GADD45B
- GAS6
- ERVV-1
- HLF
- ICAM1
- IFIT1
- IFIT3
- IL10
- IL4I1
- IRF1
- IRF4
- KCNN4
- KIF26B
- LAT2
- LMO2
- LOC256021
- LOC283663
- LRRC32
- LYPLA2
- MREG
- MYO7A
- NDE1
- NFKB2
- NFKBIA
- NINJ1
- PTGER4
- RAB29
- RASGRP1
- RASSF4
- RFTN1
- RGS16
- RNF183
- SGK1
- SGPP2
- SIRPA
- SNX18
- SOCS3
- SPECC1
- SSTR2
- STAT5A
- TMPRSS6
- TMSB4X
- TNF
- TNFAIP2
- TNFAIP3
- TRAF1
- USP18
